# buccal epithelial cell

Organism: Homo sapiens
Source: Harmonizome dataset TISSUES Text-mining Tissue Protein Expression Evidence Scores
Set type: tissue
Association: protein-tissue associations from automated text-mining of biomedical literature
Measurement: association by text-mining

Genes (92):
LCE1C, MNT, FN1, TGFBI, MOSPD3, LGALS7, KRT13, ALLC, OPRPN, STATH, CST2, ST3GAL2, NAGK, CST1, HSPA1L, CLEC3B, KRT4, IVL, SKAP2, HLA-DQA1, NSD2, THEM5, SRI, GIN1, GNPDA1,
MUC3A, SFTPB, TGFB3, TGM1, HBD, ST3GAL1, HLA-DQA2, KRT9, VSX1, FLG, HLA-DPB1, GNE, GALK1, AMELY, AMELX, HBB, FYB1, BMP4, ALB, LTF, PAX9, RFX1, NMS, EMD, IFNL3,
WDR20, PARK7, ISG15, PCSK7, UROD, HSF4, MGAT4C, SFN, GSTP1, TK1, KIR2DL3, CST4, GSTT4, GSTT1, YME1L1, LORICRIN, IFT122, DRD4, TERT, MGMT, ERCC2, CLOCK, XRCC1, MUC5B, HNMT,
MUC4, MUC1, FHIT, MUC2, CD2, ENO1, MFGE8, SMARCA4, CPB1, SMARCA2, FUT2, FBL, CXCL8, CDSN, GSTM1, MSX1, ZEB1
